GO term: ATP-binding cassette (ABC) transporter complex
Species: Bos taurus
Database: Gene Ontology annotations
Description: A complex for the transport of metabolites into and out of the cell, typically comprised of four domains; two membrane-associated domains and two ATP-binding domains at the intracellular face of the membrane, that form a central pore through the plasma membrane. Each of the four core domains may be encoded as a separate polypeptide or the domains can be fused in any one of a number of ways into multidomain polypeptides. In Bacteria and Archaebacteria, ABC transporters also include substrate binding proteins to bind substrate external to the cytoplasm and deliver it to the transporter.
Identifier: GO:0043190
Parent terms: is a ATPase dependent transmembrane transport complex; is a plasma membrane protein complex
Aspect: cellular component
Evidence codes: IBA biological aspect of ancestor; IEA electronic annotation

Genes annotated directly (3):
- ABCB10 (ATP binding cassette subfamily B member 10): part of, IEA
- ABCB7 (ATP binding cassette subfamily B member 7): part of, IEA
- ABCG5 (ATP binding cassette subfamily G member 5): part of, IBA
